# U2-type catalytic step 1 spliceosome

Organism: Drosophila melanogaster
Source: Gene Ontology annotations
Aspect: cellular component
Evidence codes: IBA biological aspect of ancestor; IEA electronic annotation

A spliceosomal complex that is formed by the displacement of the U1 and U4 snRNPs from the precatalytic spliceosome; the U2, U5 and U6 snRNPs remain associated with the mRNA. This complex, sometimes called the activated spliceosome, is the catalytically active form of the spliceosome, and includes many proteins in addition to those found in the U2, and U5 and U6 snRNPs.

Genes annotated directly (3):
- CG14641 (uncharacterized protein): part of, IBA
- CG8435 (uncharacterized protein): part of, IBA; IEA
- Prp19 (Pre-RNA processing factor 19): part of, IBA

Identifier: GO:0071006
Synonyms: major catalytic step 1 spliceosome; U2-type activated spliceosome
Parent terms: is a U2-type spliceosomal complex; is a catalytic step 1 spliceosome
